Structure: forebrain vascular element
Species: Mus musculus
Database: Alliance of Genome Resources curated wild-type expression
Identifier: EMAPA:35348
Parent terms: is a brain vascular element; part of forebrain
Child terms with annotated genes: telencephalon vascular element (33); diencephalon vascular element (4)
Aspect: anatomical structure

Genes expressed here (13):
- Cd34 (CD34 antigen): (TS17, immunohistochemistry) PMID:8602242
- Cspg4 (chondroitin sulfate proteoglycan 4): (TS27, immunohistochemistry) PMID:11329183; (TS20, immunohistochemistry) PMID:21282641; 1 more
- Foxo1 (forkhead box O1): (TS23, immunohistochemistry) PMID:28213137
- Fzd10 (frizzled class receptor 10): (TS26, RNA in situ) PMID:28126591; (TS20, immunohistochemistry) PMID:28126591; 3 more
- Myh11 (myosin, heavy polypeptide 11, smooth muscle): (TS17, immunohistochemistry) PMID:23319608
- Pdzrn3 (PDZ domain containing RING finger 3): (TS28, immunohistochemistry) PMID:28143902
- Pecam1 (platelet/endothelial cell adhesion molecule 1): (TS28, immunohistochemistry) PMID:28143902; (TS20, immunohistochemistry) PMID:28126591; 14 more
- Pgf (placental growth factor): (TS20, immunohistochemistry) PMID:26646502; (TS26, immunohistochemistry) PMID:26646502; 2 more
- Plpp3 (phospholipid phosphatase 3): (TS18, knock-in reporter) PMID:19123136
- Slc2a1 (solute carrier family 2 (facilitated glucose transporter), member 1): (TS26, immunohistochemistry) PMID:28126591; (TS21, immunohistochemistry) PMID:38682276; 2 more
- Tbx2 (T-box 2): (TS21, RNA in situ) PMID:18534921
- Vegfa (vascular endothelial growth factor A): (TS26, immunohistochemistry) PMID:26646502; (TS24, immunohistochemistry) PMID:26646502; 1 more
- Vim (vimentin): (TS17, immunohistochemistry) PMID:23319608

Further genes annotated to more specific terms (29):
Acvrl1 Ahsp Alas2 Anxa3 Ccnb1 Cdkn2a Cldn5 Col3a1 Csrp2 Ctnna1 Egfl7 Emcn Epas1 F8 Flt1 Foxc1 Gng11 Itgav Jam2 Kdr Ly86 Mcam Mir451a Nwd1 Ostf1
Slc7a1 Tbx18 Tjp1 Uqcc3
